# broad thumb

Organism: Homo sapiens
Source: Harmonizome dataset HPO Gene-Disease Associations
Set type: phenotype
Association: gene-phenotype associations by mapping disease genes to disease phenotypes
Measurement: association by data aggregation

Increased thumb width without increased dorso-ventral dimension. (Human Phenotype Ontology, HP_0011304)

Genes (25):
ACAN, B3GAT3, COL2A1, CREBBP, EP300, EZH2, FGFR1, FGFR2, FLNA, FLNB, G6PC3, GLI3, GPC3, HOXD13, MED12, MEGF8, NOG, RBM8A, ROR2, SALL1, SNIP1, SUMF1, USP9X, WNT5A, XYLT1

Link: http://compbio.charite.de/hpoweb/showterm?id=HP:0011304
